positive regulation of endocytosis
Gallus gallus, Gene Ontology annotations

Any process that activates or increases the frequency, rate or extent of endocytosis.

Identifier: GO:0045807
Synonyms: up regulation of endocytosis; up-regulation of endocytosis; upregulation of endocytosis
Parent terms: is a regulation of endocytosis; is a positive regulation of transport; is a positive regulation of cellular component organization
Regulates: positively regulates endocytosis
Child terms with annotated genes: positive regulation of receptor-mediated endocytosis (21); positive regulation of pinocytosis (4); positive regulation of phagocytosis (26); positive regulation of synaptic vesicle endocytosis (2)
Aspect: biological process
Evidence codes: IBA biological aspect of ancestor; IEA electronic annotation; ISS sequence or structural similarity

Genes annotated directly (5):
- DAB2 (DAB adaptor protein 2): involved in, IBA; IEA
- CBLL1 (Cbl proto-oncogene like 1): involved in, ISS
- SMPD1 (sphingomyelin phosphodiesterase 1): involved in, IEA
- DLL1 (delta like canonical Notch ligand 1): involved in, IEA
- LRP1 (LDL receptor related protein 1): involved in, IEA

Further genes annotated to more specific terms (50):
DGKD CD47 FMR1 MBL2 ATAD1 APOA1 LMAN2 GAS6 GREM1 HIP1 CDC42 B2M INSR CLU LYAR CYBA EGF APPL2 CD63 COLEC11 A0A8V0X8L8 MERTK PPT1 IL15 LOC107051449
ANKFY1 DOCK2 STAT3 IL2RB TOR1A CBL ABCA13 RAB31 AHSG SFRP4 RAB21 TREM2 PTPRC LDLRAP1 ANO6 COLEC10 TULP1 TBC1D5 BICD1 CALR STAP1 PCSK9 PICK1 TUB NCKAP1L
